15930337-TableS3
Homo sapiens, Harmonizome dataset GeneSigDB Published Gene Signatures

Study: PMID:15930337
Link: http://genesigdb.org/genesigdb/signaturedetail.jsp?signatureId=15930337-TableS3
Set type: PubMedID
Association: gene-PubMedID associations by PubMedID of publication reporting gene signature
Measurement: association by data aggregation

Genes (40):
- TMEM59 (transmembrane protein 59)
- BIRC6 (baculoviral IAP repeat containing 6)
- MAN2A1 (mannosidase alpha class 2A member 1)
- CCND1 (cyclin D1)
- PTPRF (protein tyrosine phosphatase receptor type F)
- ARIH1 (ariadne RBR E3 ubiquitin protein ligase 1)
- BMPR2 (bone morphogenetic protein receptor type 2)
- ATRX (ATRX chromatin remodeler)
- SERPINB5 (serpin family B member 5)
- FBXL5 (F-box and leucine rich repeat protein 5)
- CYB5R2 (cytochrome b5 reductase 2)
- RTN4 (reticulon 4)
- CD46 (CD46 molecule)
- FHOD1 (formin homology 2 domain containing 1)
- RAPGEF2 (Rap guanine nucleotide exchange factor 2)
- SORL1 (sortilin related receptor 1)
- LAMTOR3 (late endosomal/lysosomal adaptor, MAPK and MTOR activator 3)
- IFT140 (intraflagellar transport 140)
- SUCLG2 (succinate-CoA ligase GDP-forming subunit beta)
- PLEKHB2 (pleckstrin homology domain containing B2)
- PPARD (peroxisome proliferator activated receptor delta)
- IDS (iduronate 2-sulfatase)
- EFR3A (EFR3 homolog A)
- PARP14 (poly(ADP-ribose) polymerase family member 14)
- MBNL2 (muscleblind like splicing regulator 2)
- LHPP (phospholysine phosphohistidine inorganic pyrophosphate phosphatase)
- ARHGAP45 (Rho GTPase activating protein 45)
- SLC25A29 (solute carrier family 25 member 29)
- COMT (catechol-O-methyltransferase)
- NDFIP2 (Nedd4 family interacting protein 2)
- SF3B1 (splicing factor 3b subunit 1)
- PRXL2A (peroxiredoxin like 2A)
- PIF1 (PIF1 5'-to-3' DNA helicase)
- CDC25B (cell division cycle 25B)
- PLCXD1 (phosphatidylinositol specific phospholipase C X domain containing 1)
- OAZ1 (ornithine decarboxylase antizyme 1)
- BIRC5 (baculoviral IAP repeat containing 5)
- ERAP1 (endoplasmic reticulum aminopeptidase 1)
- YIPF1 (Yip1 domain family member 1)
- MRPS6 (mitochondrial ribosomal protein S6)
